Organism: Rattus norvegicus
Source: miEAA, GO Annotations indirect mature

microRNAs (11):
- rno-miR-130a-3p
- rno-miR-133a-5p
- rno-miR-203a-3p
- rno-miR-290
- rno-miR-30a-5p
- rno-miR-30b-5p
- rno-miR-30c-5p
- rno-miR-30e-5p
- rno-miR-382-5p
- rno-miR-494-3p
- rno-miR-99a-5p

microRNA set: mesoderm formation (GO:0001707)
